ZNF681 (zinc finger protein 681)
Homo sapiens, DoRothEA, low-confidence levels D and E

Confidence scale: A (highest, curated) to E (lowest, predicted from motifs or co-expression)

Confidence E, positive mode of regulation (176):
PRICKLE4, CROT, ALG10B, ZNF138, CNOT6, ZNF430, SLC25A40, SLC35A5, NMNAT1, ZNF675, TMEM68, MPHOSPH9, PRR14L, AASDH, SLC12A6, ZNF860, SLC37A4, FBXO48, NXT2, PAFAH2, ZNF737, ZNF443, ZNF85, CEPT1, C18orf54,
SH3YL1, PLK4, PANK1, RBL1, SERINC5, ZNF28, TMEM260, C5orf63, ERMP1, ZNF107, RNF44, FPGT, GUF1, PAQR8, SKP2, ZNF776, SLF1, ZFP69, RAB27B, ZNF518A, NDC1, TMEM79, TACC3, FBXL4, STX19,
ZNF260, RSPH3, PGAP2, VILL, CARNMT1, PIGN, SGO2, TMEM170A, FIGNL1, ERLIN1, PGBD4, PDIK1L, FERMT1, ZNF616, RBM48, CCNB1, PGBD2, ERCC6, ZDHHC20, ZNF816, DUSP18, FAM149B1, ALDH5A1, CPOX, COG6,
PUS7L, WDR5B, PRIMPOL, POC5, CEP135, PKN2, FASTKD1, SLC38A9, SH2D4A, USP46, ZNF43, CCDC138, DCLRE1C, DENR, MCM9, METTL4, RESF1, ZDHHC21, METTL6, TMEM69, ZDHHC13, TMPO, KCNMB3, BORA, TONSL,
ARL6IP6, ZNF726, APOBEC3F, C9orf85, TBC1D4, C10orf88, ZNF257, ZNF431, DENND10, LYRM7, BRI3BP, MTERF1, ZNF525, ZNF253, MMS22L, ZNF92, BTN3A2, ZFP62, ZNF33B, CASP2, MSH2, LRATD2, MTBP, ZNF701, ZNF711,
MGME1, ETF1, ZNF90, ZNF823, NSUN3, HELLS, TTC13, RMI2, MAP3K1, ZNF320, RWDD3, BET1, TRMT13, MTRF1, GMNN, BROX, CLCN3, SRD5A1, ZNF788P, BAG3, EXOC1, SMARCAD1, ZMYM1, FAABTP, GINS2,
LIN9, TRIM59, SASS6, PTER, RMI1, MIS18BP1, TMEM65, ARHGAP19, ELMOD2, CENPK, SLX4IP, FASTKD3, ALG6, THNSL1, ARFIP1, ZNF561, PHF6, CENPU, CRLF3, ZBTB33, SMC6, TCEANC2, RAD54B, RFC5, CMTR2,
FANCF
